GO term: response to DNA damage checkpoint signaling
Species: Homo sapiens
Database: Gene Ontology annotations
Description: A process that occurs in response to signals generated as a result of DNA damage checkpoint signaling.
Identifier: GO:0072423
Synonyms: DNA damage checkpoint effector process; response to signal involved in DNA damage checkpoint
Parent terms: is a response to DNA integrity checkpoint signaling
Child terms with annotated genes: response to intra-S DNA damage checkpoint signaling (4); response to G1 DNA damage checkpoint signaling (1)
Aspect: biological process
Evidence codes: IDA direct assay

Genes annotated directly (1):
- SMC1A (structural maintenance of chromosomes 1A): involved in, IDA PMID:11877377

Further genes annotated to more specific terms (5):
- APAF1 (apoptotic peptidase activating factor 1)
- EME1 (essential meiotic structure-specific endonuclease 1)
- FBH1 (F-box DNA helicase 1)
- MUS81 (MUS81 structure-specific endonuclease subunit)
- SLX4 (SLX4 structure-specific endonuclease subunit)
